Gene list: MG(18:4(6Z,9Z,12Z,15Z)/0:0/0:0)
Species: Homo sapiens
Database: Harmonizome dataset HMDB Metabolites of Enzymes
Link: http://www.hmdb.ca/metabolites/HMDB11571
Set type: metabolite
Association: protein-metabolite associations by manual literature curation
Measurement: association by literature curation

Genes (8):
ACP6 AGK ENPP6 LIPE MGLL MOGAT1 MOGAT2 MOGAT3
